Organism: Homo sapiens
Source: Enrichr library ARCHS4 TFs Coexp
Set type: genes whose expression correlates most with the named gene across public RNA-seq samples
Resource: http://amp.pharm.mssm.edu/archs4

Genes (299):
ABCE1, ABHD12B, AC015688.3, AC022182.2, AC073410.1, AC096582.9, AC133644.3, AC136612.1, ACAT2, ACTL6A, ADH5, AEBP2, AIPL1, AK4, ALPL, ANGPTL4, ANKRD18CP, ANO2, ANP32E, ARIH2OS, ARMC9, ARR3, B3GNT7, BAG4, BAK1P1,
BCAT1, BEND3, BHMT, BRCA2, BRD3, BTF3L4, BUB3, BZW1, C6orf118, CASP12, CASP3, CBLN2, CBX5, CCDC138, CCT8, CDC123, CDC20B, CDK1, CENPU, CFAP95, CFD, CICP3, CLN8, CNMD, COMMD10,
COX4I2, CPSF3, CRH, CRIPTO, CRIPTO3, CSE1L, CSF1, CTB-147C22.3, CTC-412M14.5, CTD-3222D19.2, CXADR, DCAF13, DCP2, DCPH1, DEPDC1B, DHRSX, DNAAF2, DNAI3, DNAJA2, DNMT3A, DOLPP1, DPPA4, DRD4, DSCC1, DUXAP8,
E2F7, E2F8, ECM2, ECT2, EFNA5, EGFLAM, EIF2S3, EIF4E, ENAH, FAAHP1, FAM117B, FAM47E-STBD1, FASTKD2, FEZF1, FLYWCH2, FMO2, FRZB, FSD1, G3BP1, GET1P1, GGT5, GNAT1, GNB3, GPR135, GRK1,
GUCA1A, GULP1, H2AZ1, HAUS6, HDAC2, HELLS, HHLA1, HMGN3, HNF1A, HNRNPA1, HNRNPA1P59, HNRNPH1, HSP90AB1, HSPD1, ID3, IDH1, IGFBP7, IL17C, ILF2, IMPG1, IMPG2, JADE1, KBTBD11-OT1, KCNMB1, KCNV2,
KIF27, L1TD1, L3MBTL3, LA16C-17H1.3, LAPTM4A, LDHB, LEPR, LHFPL6, LINC02881, LPL, LRAT, LRIT3, LSM12, LYPLA1, MAD2L1, MAK, MDK, MFAP2, MIS18A, MMRN2, MOB4, MOCS1, MORF4L1, MRPL3, MSH2,
MTPAP, MYCN, MYO7B, NAA15, NAA50, NAE1, NANOG, NANOGP8, NCAPG, NCKAP5, NKAPD1, NLGN4X, NPM1, NPM1P48, NR6A1, NRL, NUP54, NXPE2, OR7E14P, P3H4, PAFAH1B2, PAICS, PAN3, PARPBP, PCARE,
PDC, PDE6G, PDE6H, PEBP1, PGK1, PHC1, PIGW, PLAC9, PMAIP1, POLR3G, PPAT, PPP1R3D, PRDX3, PRICKLE1, PRPF40A, PRPH2, PSAT1, PSIP1, PTBP2, PTGES3, RAN, RASIP1, RASL11B, RAX, RBBP7,
RBMS3, RBP3, RCVRN, RDH12, RHO, RO60, ROM1, RP1, RP11-136H13.2, RP11-147L13.7, RP11-240B13.2, RP11-277E18.2, RP11-301M17.1, RP11-424M22.1, RP11-569G9.7, RP3-407E4.4, RPL12P2, RPL7P20, RRP15, RS1, RSPO1, RTRAF, SAAL1, SALL4, SEMA3A,
SET, SFRP2, SHH, SHISA2, SINHCAF, SKA3, SKIDA1, SKIL, SLC22A3, SLC25A13, SLC25A44, SLC2A10, SLC39A10, SLC67A1-AS, SLC7A10, SMC6, SNRPA1, SNRPCP3, SNRPN, SPAG6, SPSB4, SPX, SRP9, SRSF7, SS18L2,
ST6GALNAC5, STK26, SUMO1, SUMO2, TAF1B, TCEAL8, TCF7L2, TERF1, THAP12P1, THRAP3, TIMCC, TK2, TLK1, TMEM121, TMEM215, TMEM97, TMTC3, TMX1, TNFAIP6, TNFRSF19, TP53TG3D, TRIM59, TSKU, TSPAN15, TSPAN4,
TSPAN6, TULP1, UBA3, UBE2N, UBE3D, UGP2, USP44, VASH2, VCAM1, VRK1, VSIG10, VSX2, WDHD1, WDR54, XRCC5, ZDHHC1, ZFP36, ZFP36L1, ZFP42, ZIC2, ZMAT4, ZNF121, ZPBP, ZSCAN25

Gene list: SIX6 human tf ARCHS4 coexpression
